PMC9746874-DataSheet1.PDF-18-EPHB3 EPHB3
Homo sapiens, Enrichr library Rummagene kinases

Study: PMC9746874
Set type: gene sets mined from supplementary tables of open-access papers
Resource: https://rummagene.com/

Genes (43):
ANTKMT, CIAO2B, CYRIB, DENND10, DENND10P1, ERCC1, ERGIC3, ERLEC1, ERO1A, ERP44, ESD, ESF1, ESYT2, ETFA, ETNK1, ETS1, ETS2, ETV4, EXOSC3, EXOSC4, EXOSC7, FAAP20, FABP1, FAM13A, FAM3A,
FAM3D, FANCC, FANCF, FAU, FBXO2, FBXO7, FBXO8, FBXW5, FDFT1, FDPS, FDX1, FERMT1, FGFR1, LRATD1, MIMS2, TASOR, TIMCC, VCF1
